Organism: Nakaseomyces glabratus CBS 138
Source: Gene Ontology annotations
Aspect: biological process
Evidence codes: IEA electronic annotation

Genes annotated directly (1):
- CAGL0H00847g: acts upstream of or within, IEA

GO term: UDP-glucose transmembrane transport into endoplasmic reticulum
The directed movement of UDP-glucose from cytosol to endoplasmic reticulum.
Identifier: GO:0120112
Parent terms: is a UDP-glucose transmembrane transport; is a cytosol to endoplasmic reticulum transport
